positive regulation of viral process
Macaca mulatta, Gene Ontology annotations

Any process that activates or increases the frequency, rate or extent of a multi-organism process in which a virus is a participant.

Identifier: GO:0048524
Parent terms: is a positive regulation of biological process; is a regulation of viral process
Regulates: positively regulates viral process
Child terms with annotated genes: positive regulation of viral genome replication (25); positive regulation by virus of viral protein levels in host cell (4); positive regulation of viral transcription (3); positive regulation of viral life cycle (13); positive regulation of viral translation (2)
Aspect: biological process
Evidence codes: IEA electronic annotation

Genes annotated directly (2):
- RAB7A (RAB7A, member RAS oncogene family): involved in, IEA
- TMEM250 (transmembrane protein 250): involved in, IEA

Further genes annotated to more specific terms (44):
- GBP7 (guanylate binding protein 7)
- MDFIC (MyoD family inhibitor domain containing)
- FMR1 (Fragile X messenger ribonucleoprotein 1)
- PABPC1 (poly(A) binding protein cytoplasmic 1)
- FKBP6 (FKBP prolyl isomerase family member 6 (inactive))
- KPNA2 (karyopherin subunit alpha 2)
- ADAR (adenosine deaminase RNA specific)
- TMEM39A (transmembrane protein 39A)
- TMPRSS2 (transmembrane serine protease 2)
- HACD3 (3-hydroxyacyl-CoA dehydratase 3)
- TBC1D20 (TBC1 domain family member 20)
- TARBP2 (TARBP2 subunit of RISC loading complex)
- TOP2B (DNA topoisomerase II beta)
- ATG5 (autophagy related 5)
- NR5A2 (nuclear receptor subfamily 5 group A member 2)
- TYRO3 (TYRO3 protein tyrosine kinase)
- VPS37B (VPS37B subunit of ESCRT-I)
- DDX3X (DEAD-box helicase 3 X-linked)
- PPIH (peptidylprolyl isomerase H)
- DDB1 (damage specific DNA binding protein 1)
- SRPK1 (SRSF protein kinase 1)
- TMPRSS4 (transmembrane serine protease 4)
- CD209 (CD209 molecule)
- SMPD1 (sphingomyelin phosphodiesterase 1)
- IFIT1 (interferon induced protein with tetratricopeptide repeats 1)
- P4HB (prolyl 4-hydroxylase subunit beta)
- PPIE (peptidylprolyl isomerase E)
- LARP1 (La ribonucleoprotein 1, translational regulator)
- PKN2 (protein kinase N2)
- PDE12 (phosphodiesterase 12)
- TSG101 (tumor susceptibility 101)
- AXL (AXL receptor tyrosine kinase)
- NOTCH1 (notch receptor 1)
- RSF1 (remodeling and spacing factor 1)
- STAU1 (staufen double-stranded RNA binding protein 1)
- SRPK2 (SRSF protein kinase 2)
- FURIN (furin, paired basic amino acid cleaving enzyme)
- ADARB1 (adenosine deaminase RNA specific B1)
- DHX9 (DExH-box helicase 9)
- PPIA (peptidylprolyl isomerase A)
- TOP2A (DNA topoisomerase II alpha)
- RAD23A (RAD23 homolog A, nucleotide excision repair protein)
- CLEC4G (C-type lectin domain family 4 member G)
- ATG12 (autophagy related 12)
